# Familial pancreatic carcinoma

Organism: Homo sapiens
Source: Orphanet rare diseases and associated genes

Familial pancreatic carcinoma is defined by the presence of pancreatic cancer (PC) in two or more first-degree relatives.

Associated genes (9):
- PALB2 (partner and localizer of BRCA2): major susceptibility factor, PMID:20412113 PMID:21365267
- RABL3 (RAB, member of RAS oncogene family like 3): disease-causing germline mutation(s), PMID:31406347
- BRCA2 (BRCA2 DNA repair associated): major susceptibility factor, PMID:12569143
- PALLD (palladin, cytoskeletal associated protein): major susceptibility factor, PMID:17194196
- CDKN2A (cyclin dependent kinase inhibitor 2A): major susceptibility factor, PMID:25240578
- SMAD4 (SMAD family member 4): major susceptibility factor, PMID:25240578
- TP53 (tumor protein p53): major susceptibility factor, PMID:25240578
- BRCA1 (BRCA1 DNA repair associated): major susceptibility factor, PMID:18855126
- KRAS (KRas proto-oncogene, GTPase): major susceptibility factor, PMID:25240578

Identifier: ORPHA:1333
Parent terms: is a Rare carcinoma of pancreas; is a Genetic pancreatic disease
